Gene set: Human parvovirus B19 infection
Species: Homo sapiens
Database: Enrichr library Rare Diseases AutoRIF ARCHS4 Predictions
Set type: genes associated with a disease
Resource: https://amp.pharm.mssm.edu/geneshot/

Genes (200):
ICAM1, NINJ1, NCKAP1L, ADGRE2, ISY1-RAB43, TNFAIP2, NFKB2, RELT, PARP12, FCGRT, CD53, ABCA7, EHBP1L1, VASP, CSF2RB, CEBPB, STAT5A, NBEAL2, TICAM1, IL10RA, SIPA1, PLEKHO1, UNC93B1, LILRB1, ADAM8,
ARHGAP30, LCP2, RIN3, LAPTM5, ANXA11, HLA-B, GBP2, GRK6, WIPF1, AOAH, MOB3C, NFKB1, MYO9B, VAV1, TCIRG1, ELF4, BCL3, CD68, CYBA, IRF1, HLA-E, PILRA, SECTM1, TYMP, MGAT1,
SHKBP1, DOK3, ITGAX, PLEKHO2, TGFB1, ADGRE5, SLC15A3, CTDSP1, NCF2, PTPN6, TBXAS1, UNC13D, NOD2, DHX58, GPSM3, DNM2, GPR84, PPP6R1, TNFRSF14, PIK3AP1, PRKCD, NFAM1, APOBR, PARP10, EFHD2,
ITGAM, AMPD3, CHST11, ABTB1, ELL, MAP2K3, ARHGEF2, LILRB4, TRAF1, HLA-A, NLRC5, NADK, LGALS9, GNAI2, IL6R, ZNF710, GRAMD1A, ARAP1, TNIP1, TLR8, DOCK2, EMILIN2, NCF1C, PIM3, OSCAR,
ARHGAP4, ARRB2, GRK2, GAK, PTAFR, STXBP2, TNFRSF1B, RNF19B, RHOG, ADCY7, PIK3R5, MPEG1, LCP1, RELB, LYN, FURIN, FMNL1, ADORA2A, CHST15, SMAP2, CCR1, OGFR, HCK, LSP1, HCLS1,
MAPKAPK2, RAB35, SQOR, TOM1, ACSL1, CD4, SH3BP1, PPP1R18, SIGLEC9, CSK, MYD88, FBRS, STK40, IL17RA, NCF4, RPS6KA1, TLN1, KLF13, ALOX5, LRRC25, SIRPA, AQP9, STX11, ARHGAP45, THEMIS2,
SUN2, GRN, SBNO2, AP5B1, MYO1G, RASSF5, ZC3H12A, CTSS, CYTH4, CCR5, RAPGEF1, LILRB3, WAS, SLC43A2, LRCH4, HELZ2, FERMT3, TYK2, TMEM127, NCF1B, SPI1, LITAF, LILRB2, CORO1A, MX2,
ARHGAP27, TAP1, LILRA6, C5AR1, PPM1M, MYO1F, GMIP, NPL, MAN2B1, IRF5, FGR, TRIM25, SIGLEC1, IFNGR2, CYTH1, PLCB2, TYROBP, CTSZ, HK3, NCF1, EHD1, ZDHHC18, TLR2, STAT6, VSIR
